Regulator (lncRNA or gene): INHBA (inhibin subunit beta A)
Species: Homo sapiens
Database: LncTarD

Positively regulated targets (1):
- MCL1 (MCL1 apoptosis regulator, BCL2 family member): Hypertrophic scar, ceRNA(miR-141-3p), cell proliferation(+);cell migration(+); PMID 33977869
